# positive regulation of parathyroid hormone secretion (GO:2000830)

Organism: Mus musculus
Source: miEAA, GO Annotations indirect mature

microRNAs (21):
- mmu-miR-1187
- mmu-miR-1192
- mmu-miR-1198-5p
- mmu-miR-129-5p
- mmu-miR-24-3p
- mmu-miR-297a-5p
- mmu-miR-297b-5p
- mmu-miR-297c-5p
- mmu-miR-298-5p
- mmu-miR-377-3p
- mmu-miR-466a-5p
- mmu-miR-466d-5p
- mmu-miR-466e-5p
- mmu-miR-466i-5p
- mmu-miR-466k
- mmu-miR-466l-5p
- mmu-miR-466p-5p
- mmu-miR-495-3p
- mmu-miR-511-3p
- mmu-miR-675-3p
- mmu-miR-690
